Organism: Danio rerio
Source: Gene Ontology annotations
Aspect: biological process
Evidence codes: ISS sequence or structural similarity

Genes annotated directly (1):
- ybx1 (Y box binding protein 1): involved in, ISS

Further genes annotated to more specific terms (2):
tomm20b, xpot

GO term: tRNA transport
The directed movement of tRNA, transfer ribonucleic acid, into, out of or within a cell, or between cells, by means of some agent such as a transporter or pore.
Identifier: GO:0051031
Parent terms: is a RNA transport
Child terms with annotated genes: tRNA export from nucleus (1); tRNA import into mitochondrion (1)
